Organism: Canis lupus familiaris
Source: Gene Ontology annotations
Aspect: molecular function
Evidence codes: IBA biological aspect of ancestor; IEA electronic annotation

Genes annotated directly (3):
- A0A8I3N0C6: enables, IEA; IBA
- PECR: enables, IEA; IBA
- A0A8I3P426: enables, IEA

GO term: trans-2-enoyl-CoA reductase (NADPH) activity
Catalysis of the reaction: acyl-CoA + NADP+ = trans-2,3-dehydroacyl-CoA + NADPH + H+.
Identifier: GO:0019166
Parent terms: is a oxidoreductase activity, acting on the CH-CH group of donors, NAD or NADP as acceptor
